znf423
Homo sapiens, Harmonizome dataset GeneRIF Biological Term Annotations

zinc finger protein 423. The protein encoded by this gene is a nuclear protein that belongs to the family of Kruppel-like C2H2 zinc finger proteins. It functions as a DNA-binding transcription factor by using distinct zinc fingers in different signaling pathways. Thus, it is thought that this gene may have multiple roles in signal transduction during development. Mutations in this gene are associated with nephronophthisis-14 and Joubert syndrome-19. Alternatively spliced transcript variants encoding different isoforms have been found for this gene. [provided by RefSeq, Oct 2012] (NCBI Entrez Gene Database, 23090)

Set type: biological term
Association: gene-biological term associations from literature-supported statements describing functions of genes
Measurement: association by literature curation

Genes (5):
CEP164, MRE11, NEWENTRY, NF1, ZNF423
